Relations of Homo sapiens SOD2 in curated interaction databases, through Pathway Commons

SOD2 interacts with ABAT (BioGRID) [PMID 26344197, 35831314]; ABHD10 (BioGRID) [PMID 31536960]; ACAA2 (BioGRID) [PMID 31536960]; ACO2 (BioGRID) [PMID 26344197]; ADH5 (BioGRID) [PMID 35831314]; AK3 (BioGRID) [PMID 31536960]; ALDH1B1 (BioGRID) [PMID 26344197]; ALDH2 (BioGRID) [PMID 26344197]; ALDH4A1 (BioGRID) [PMID 26344197]; ALDH5A1 (BioGRID) [PMID 22939629]; ALDH7A1 (BioGRID) [PMID 35831314]; ALDOA (BioGRID) [PMID 26344197]; ALDOC (BioGRID) [PMID 26344197]; AMY1A (IntAct) [PMID 17353931]; AMY1B (IntAct) [PMID 17353931]; AMY1C (IntAct) [PMID 17353931]; ANXA1 (BioGRID) [PMID 35831314]; APP (BioGRID) [PMID 21832049]; ARF6 (IntAct) [PMID 17353931]; AURKA (IntAct/BioGRID) [PMID 17353931]; CAT (BioGRID) [PMID 26344197]; CEP70 (IntAct/BioGRID) [PMID 32296183]; CFL1 (BioGRID) [PMID 31536960]; CFL2 (BioGRID) [PMID 31536960]; CMBL (BioGRID) [PMID 35831314].
SOD2 interacts with CS (BioGRID) [PMID 31536960]; CST1 (IntAct) [PMID 17353931]; CST4 (IntAct) [PMID 17353931]; CTSB (BioGRID) [PMID 31536960]; CTSS (BioGRID) [PMID 35831314]; CUTA (BioGRID) [PMID 31536960]; CYB5A (BioGRID) [PMID 31536960]; CYP4F12 (BioGRID) [PMID 21988832]; DCTD (BioGRID) [PMID 35831314]; DLD (BioGRID) [PMID 31536960]; DSTN (BioGRID) [PMID 31536960]; DYNC1LI1 (IntAct) [PMID 20195357]; E2F4 (BioGRID) [PMID 35253629]; ECI1 (BioGRID) [PMID 31536960]; EIF1B (IntAct) [PMID 17353931]; ENO3 (BioGRID) [PMID 26344197]; FAHD2A (BioGRID) [PMID 31536960, 35831314]; FH (BioGRID) [PMID 26344197]; FHL1 (BioGRID) [PMID 35831314]; GET4 (IntAct/HPRD) [PMID 16169070]; GOLGB1 (IntAct) [PMID 20195357]; GPT2 (BioGRID) [PMID 26344197]; GPX4 (BioGRID) [PMID 26344197]; H2AX (IntAct/BioGRID) [PMID 20000738]; HDHD2 (HPRD) [PMID 16169070].
SOD2 interacts with HLA-B (IntAct) [PMID 17353931]; HMGB1 (BioGRID) [PMID 24981860]; HSP90B1 (IntAct) [PMID 20195357]; HSPE1 (BioGRID) [PMID 26344197]; HTRA2 (BioGRID) [PMID 31536960]; IDH2 (BioGRID) [PMID 31536960]; IKBKE (IntAct) [PMID 17353931]; ISOC2 (BioGRID) [PMID 31536960]; KIAA1549 (IntAct/HPRD) [PMID 16169070]; LGALS3 (BioGRID) [PMID 31536960]; MAP3K7 (IntAct/BioGRID) [PMID 32707033]; MCC (IntAct) [PMID 17353931]; MDH1 (BioGRID) [PMID 26344197, 31536960]; MPG (IntAct) [PMID 17353931]; MT1X (BioGRID) [PMID 35831314]; MYDGF (BioGRID) [PMID 35831314]; MYH8 (IntAct) [PMID 17353931]; NABP2 (BioGRID) [PMID 22939629]; NFU1 (BioGRID) [PMID 31536960]; NIT2 (BioGRID) [PMID 35831314]; NLRP12 (IntAct) [PMID 32226298]; NOL12 (IntAct/BioGRID/HPRD) [PMID 16169070]; OAT (BioGRID) [PMID 26344197, 31536960]; P4HB (IntAct) [PMID 20195357]; PAK2 (IntAct) [PMID 17353931].
SOD2 interacts with PARK7 (BioGRID) [PMID 35831314]; PEBP1 (BioGRID) [PMID 26344197]; PEPD (BioGRID) [PMID 26344197]; PIR (BioGRID) [PMID 35831314]; PITRM1 (BioGRID) [PMID 31536960]; PKM (BioGRID) [PMID 31536960]; POGLUT3 (BioGRID) [PMID 31536960]; PPA2 (BioGRID) [PMID 31536960]; PPIA (BioGRID) [PMID 31536960]; PPIB (BioGRID) [PMID 24981860]; PRDM2 (IntAct) [PMID 20195357]; PRDX5 (BioGRID) [PMID 26344197, 31536960]; PSME3IP1 (IntAct) [PMID 20195357]; RAB4A (IntAct/HPRD) [PMID 123234, 16169070]; REXO2 (BioGRID) [PMID 31536960]; RIDA (BioGRID) [PMID 35831314]; RIPK2 (IntAct) [PMID 17353931]; RNF4 (BioGRID) [PMID 29180619]; RPL21 (IntAct) [PMID 20195357]; RPS3A (IntAct/BioGRID/HPRD) [PMID 16169070]; RSC1A1 (BioGRID) [PMID 27555600]; SCRN1 (IntAct) [PMID 20195357]; SMARCA2 (IntAct) [PMID 20195357]; SMARCA5 (IntAct) [PMID 20195357]; SOD1 (BioGRID) [PMID 22939629, 26344197].
SOD2 interacts with STK4 (IntAct) [PMID 23386615]; STX7 (BioGRID) [PMID 22939629]; SUCLA2 (BioGRID) [PMID 31536960]; SUCLG1 (BioGRID) [PMID 31536960]; TBL2 (BioGRID) [PMID 22939629]; TCEAL9 (IntAct) [PMID 20195357]; TKT (BioGRID) [PMID 26344197]; TMEM131 (IntAct) [PMID 20195357]; TNIK (IntAct) [PMID 17353931]; TPI1 (BioGRID) [PMID 26344197]; TRIM24 (IntAct/BioGRID) [PMID 24981860]; TRIM25 (BioGRID) [PMID 29117863]; TRIM67 (BioGRID) [PMID 36215168]; TST (BioGRID) [PMID 31536960]; UBL4A (BioGRID) [PMID 22939629]; UBR2 (IntAct/BioGRID) [PMID 26186194, 28514442, 33961781]; UCHL3 (BioGRID) [PMID 26344197]; USP36 (BioGRID) [PMID 21268071]; VAPA (BioGRID) [PMID 22939629]; VHL (IntAct) [PMID 17353931]; ZC3H11A (BioGRID) [PMID 22939629].